GO term: dendritic transport
Species: Bos taurus
Database: Gene Ontology annotations
Description: The directed movement of organelles or molecules along microtubules in dendrites.
Identifier: GO:0098935
Synonyms: dendrite cargo transport
Parent terms: is a axo-dendritic transport
Child terms with annotated genes: anterograde dendritic transport (5); dendritic transport of messenger ribonucleoprotein complex (1)
Aspect: biological process
Evidence codes: IEA electronic annotation

Genes annotated directly (1):
- KIF2A (kinesin family member 2A): involved in, IEA

Further genes annotated to more specific terms (6):
- KIF3B (kinesin family member 3B)
- KIF5A (kinesin family member 5A)
- KIF5C (kinesin family member 5C)
- KIFAP3 (kinesin associated protein 3)
- SFPQ (splicing factor proline and glutamine rich)
- STAU2 (staufen double-stranded RNA binding protein 2)
